# PMC7970325-mmc8.xlsx-genes Wtest0003 Rair Other canc-AAK1 AAK1

Organism: Homo sapiens
Source: Enrichr library Rummagene kinases
Set type: gene sets mined from supplementary tables of open-access papers
Resource: https://rummagene.com/

Genes (606):
IGFL4, UBTF, COPZ1, H3-3A, KRTAP10-1, FNDC1, RAP2A, HSPA1L, SBF1, CRLF2, ELAVL1, GPX7, CAMK2A, ATP2C2, OR1J4, MOB3B, ANAPC16, MANEAL, MED18, TMEM9B, TCAF2C, CRELD2, SIPA1L2, PHKA1, CHMP4B,
TSHR, MED8, PCDHGA12, SFRP1, CHRM2, TMEM109, ZBTB8B, CHMP4BP1, SEC11C, ZFP36L2, CAPZB, RXRB, SPIRE1, GAS2L2, CDK2AP2, PGM5, RBMS3, NAPSA, MZT2A, ANAPC13, HK1, ZMYND8, CBARP, PLA2G3, EMID1,
DHRS7, ID1, DSP, CD24, CTDSP2, GNL2, CPQ, PAX3, ATXN1L, GANAB, SLC25A17, LURAP1, CALR, DCTD, PRMT6, HNF4G, SLC24A3, RAB1C, FCF1, RBX1, HSP90B2P, MZT2B, RHBDL3, CCNA1, DDX6,
EPHA10, CP, IL11RA, TSPAN5, ALDH2, RAMACL, MTSS2, GIMAP1, HBA1, INPP1, VKORC1, RXFP2, CHST5, KLF3, MYRFL, LPAR1, HBB, CGB7, RNF220, NKAIN1, NDUFB2, RAB5C, UGT3A1, GPX3, IGSF10,
COPS9, TMEM18, PLCB1, IGFL2, CTSL, SUPT4H1, IMPA2, PLEKHA2, ST7L, DYNLT5, CBX6, KCNQ1, TGFBR3L, RNF167, UGT3A2, KRTAP10-2, TNFRSF11A, TFF3, SLC25A20, LIPG, PLA2G7, LAMTOR1, PPP3R1, MED19, EGR4,
OTOA, PSD2, LMO2, RPL34, KCNAB1, CZIB, CALM3, POLDIP3, SAE1, KLHDC8B, TC2N, AKR1A1, DIRAS2, GSTM3, DAZAP2, KMT2C, SCPEP1, PIGV, KIF7, ARPC4, PLSCR4, LIMK2, SULT4A1, HGD, WNK1,
FCGRT, SDC2, ARHGAP24, CHST6, ELMO1, STMND1, OTUB2, ERLIN2, RBM22, DIPK1A, LBH, PNRC1, NOAZFP, FOXO4, ERG28, SPRED3, OR3A1, GLIS3, CHRAC1, MANF, LRRC75B, BCL7A, CCDC33, NUPR2, AVPR2,
FGFR2, STX7, GATAD2A, SURF6, UTP25, AQP12A, GTF2IRD1, MT2A, MT1X, SLC33A1, PDE10A, CRELD1, H2BW1, KIF21A, ZNF121, AKR1C3, BET1L, PI4K2B, PTCHD1, ACSM5, FOLR1, GDF6, KRTAP10-5, CRABP1, TEX55,
CDKN1B, KRTAP10-6, RPS27A, KRTAP10-8, SLC67A2, PDE4D, SMCO4, HSP90B1, GTF2H2, ST6GAL1, WDR83OS, PCDHGA11, CMYA5, EPHX2, PABIR1, AKR1E2, MAP1B, RHOA, WSCD2, GTF2H2C_2, B4GALNT3, SEBOX, DYNLL2, GNA14, LRIG2,
CREB3L1, PFN2, ATXN7L3B, DCTPP1, GLT8D2, ARL4D, RPL35A, SS18L1, ELAPOR1, SRCIN1, NAP1L5, DNAJB2, PAX7, MMP1, PRTG, TUSC2, H3-5, MRO, KRTAP10-12, PLEKHO2, ITM2A, MTMR3, SRPRA, KCNK2, RPS19BP1,
TMEM125, PAPLN, ALDH1A1, CGB5, SELENOK, SCHIP1, CHMP7, SETBP1, LDLRAP1, SYT10, WASF2, KBTBD11, DHX32, TMED9, MMAA, SLC25A1, NSRP1, IGFL3, AQP12B, IGSF3, PID1, ZNF474, PLCH1, SLC7A14, SCN4B,
CTSV, MAPKAP1, CHRNA4, SLC25A14, CLXN, LDLRAD2, PHF1, PATZ1, CHTF8, DTNB, RAI14, LIMD1, TG, TFPI, XCR1, CGB2, PRSS16, TXNDC12, TMEM167B, NPY4R2, TLE4, PHF5A, GREB1, NFIA, RPL36A,
PDIA3, MICOS10, KRTAP10-3, CKMT2, SLC6A20, DNAJC7, KHDRBS2, RNF38, MBD2, FAM167A, BMP8A, LRP1B, PLPPR1, VWA3B, AAMP, CITED2, SDR42E1, NXPH1, FAM24B, TMEM101, OR51G1, EFCAB14, PDZRN4, TLCD2, TSPAN1,
ALDH1A3, PCDHGC5, RPS29, PCDHGA9, CEACAM21, TMEM150C, CCDC74A, CGB1, RFC5, FKBP8, SLC22A15, MRPL49, TNNT1, PCDHGC4, CGB8, VAMP2, N4BP1, SRF, MPL, CDIPT, SELENOM, CD36, CCDC8, TPRG1L, ADAMDEC1,
SLC5A5, KNCN, PLEK2, RAB1B, VMA22, MAN1C1, SMURF1, SHISA4, OR51A7, TPD52, RILPL2, CYP4B1, RASSF9, RAB3IP, IRF2, GIMAP6, SMDT1, CPNE4, ADAMTS5, ATP5MG, SRPK2, TRPC5OS, H1-0, PNCK, GMPR2,
PDIA5, PCDHA6, NPY4R, LRRN1, KCNJ3, GTSF1L, TRAPPC6A, ADGB, TBC1D24, WIF1, FOXG1, TEX261, PNMA6E, SPATS2, NRXN3, TLK2, CACNA1G, MYL6, SNX17, STMN3, DGUOK, SZRD1, HSPA1A, KRTAP10-4, CDK5RAP1,
BMERB1, ABHD14B, ZBBX, FGGY, SERF2, HYOU1, KLK15, CBR1, HEBP1, ADH1A, MACROH2A1, DLG2, TMEM52, DCTN3, IER2, TSPAN7, CLIC3, USP31, PNPLA1, CYB561D1, TTC9, PCDHA13, GNGT1, SEMA6D, SEMA3D,
ZNF22, FAU, BMP8B, DDAH2, PERM1, OXSR1, DACT2, ST8SIA1, FBXO48, ACP7, SPCS2, ANKDD1A, SLC5A12, ELOVL1, TCAF2, LEPROT, HBA2, PNMA6F, PRDX5, GATM, SDF2L1, GTF2H2C, CDC14B, LYVE1, DPT,
MBP, SELENOP, CTDSP1, TRAPPC3, ZIC1, RNASET2, TMEM219, RNF5, PKNOX2, ENAH, HNRNPA0, SUCNR1, ARF3, TXN2, MTF1, DCAF11, FAM24A, MAGOH, CCNJL, KCTD21, SSBP3, AUTS2, CCNI, OR56A5, CCDC74B,
BLOC1S1, ATXN2, OR1J2, CGB3, EDARADD, OR4D10, AKR1C1, CDC14C, FAM241A, UGT8, AQP4, SNU13, CDC42, COX7A2L, INAFM2, NOL4, KRTAP10-11, ASAH1, SLITRK5, SPCS3, SLC22A3, NDP, MSH5, PLPP3, PPP1R9A,
BANK1, FABP4, APMAP, PCDHA8, ADH1C, SUCLG1, LRRC4C, XBP1, CASP2, GFRA1, PNPLA3, CYB5A, ZNF691, AMER1, ADGRG6, MMRN1, NDRG2, CEP83, DERPC, KLHDC3, SLC39A7, KREMEN1, GLIPR2, ADI1, PGF,
ERP29, ATP6V1H, B4GALNT2, TMPPE, CD81, AKR1C4, LHB, KCTD4, PNRC2, ZNF395, HAND2, MON1B, OR2L13, LSM2, LRRC8D, FKBP2, BEND5, R3HDML, TBC1D13, CYP20A1, PCDHGB4, RNF150, AAMDC, LEMD1, RETREG2,
OR56A3, STT3A, ADO, NLN, RAMAC, PAPSS2, RWDD2B, KRTAP10-9, CCL21, GPM6A, CEBPA, FAM174B, CKAP5, OMP, MIOX, NEGR1, FAM178B, ACADS, UNC13C, MCU, ERH, DTNA, SNRNP25, MCF2, MAGT1,
PCDHGA10, PEF1, ATP5MGL, CBX7, MSRB2, AKR1C2, HBD, ERO1B, FBXO39, HSPH1, HNRNPUL2, KRTAP10-10, NDRG3, PCDHGA8, SLC16A2, GPR156, TIMM44, FGF4, TEX13B, LITAF, ADH1B, SEC61B, COX16, TMEM141, AOC3,
GRXCR2, NT5DC3, MMD, IGFBP4, MORN5, TRPV1

Study: PMC7970325
